Aplasia/Hypoplasia of the gallbladder
Homo sapiens, Human Phenotype Ontology gene annotations

Absence or underdevelopment of the gallbladder.

Identifier: HP:0011466
Synonyms: Absent/small gallbladder; Absent/underdeveloped gallbladder
Parent terms: is a Abnormal gallbladder morphology
Child terms with annotated genes: Absent gallbladder (7)

Genes with this phenotype in their diseases (1):
- GATA6 (GATA binding protein 6): Pancreatic hypoplasia-diabetes-congenital heart disease syndrome (ORPHA:2255, very rare)

Further genes annotated to more specific terms (6):
- CC2D2A (coiled-coil and C2 domain containing 2A)
- CNOT1 (CCR4-NOT transcription complex subunit 1)
- FOXF1 (forkhead box F1)
- INTU (inturned planar cell polarity protein)
- RFX6 (regulatory factor X6)
- SON (SON DNA and RNA binding protein)
